Organism: Mus musculus
Source: RegNetwork

Targets (317):
9530091C08Rik, Abcg4, Adrb2, Akap7, Akap9, Akip1, Alpk3, Amot, Anapc16, Ankib1, Ankrd55, Ap4b1, Api5, Apobec4, Areg, Arf6, Arhgap24, Arhgef25, Arhgef40, Asgr2, Asph, Atmin, Atp13a4, Atrn, Aym1,
B230219D22Rik, BC003331, BC005537, BC032203, Bcl2a1c, Bcl7b, Bhlhe22, Bloc1s2, Bptf, Braf, Brwd1, Capn12, Capn13, Cbx4, Ccnd2, Ccng2, Cd200l1, Cd248, Cdadc1, Cdc42bpg, Cdv3, Chchd1, Clcf1, Clp1, Cntn1,
Cntn2, Cntn5, Coasy, Copz1, Cox8c, Cpd, Cpne2, Creb1, Crebzf, Crisp2, Crispld2, Crym, Csf3, Csnk1g3, Ctnna1, Cxxc4, Cyb5r1, Dbc1, Dcaf5, Dcaf7, Dclk1, Diaph2, Dis3, Dixdc1, Dnaja3,
Dock4, Dock9, Dusp13, Dync1i1, Dynlt3, E2f1, Elk1, Enpep, Ensa, Epb41, Epha4, Esrrg, Etf1, Extl3, Eya1, Fam120a, Fate1, Fbxl14, Fcrla, Fgf12, Fmr1, Frrs1, Galnt14, Gdf6, Ggt1,
Glcci1, Glipr2, Gm5592, Gng3, Gpc4, Gria1, Grid1, Gtf2e1, Gucy2c, Hip1, Hnrnpk, Homer1, Hoxd9, Hpse, Hs3st1, Hspa13, Hspa5, Hyal2, Igfbp5, Igsf10, Il1rap, Impg2, Ino80, Ipo5, Iqsec2,
Itpr2, Itsn1, Kalrn, Kat6a, Kdm3a, Kdm3b, Keap1, Lamc2, Lamtor1, Larp6, Lnpep, Lrrc58, Ltbr, Mad2l1bp, Magea13, Magel2, Magi1, Map3k1, Mapk9, Marchf10, Marchf5, Mecp2, Med13, Mex3b, Mid2,
Mier3, Mindy2, Mink1, Mllt3, Mmgt1, Mob1b, Mrpl51, Mrps16, Msh6, Mta2, Mtch2, Mtmr4, Mtpn, Mttp, Myoz1, Naa11, Ncam1, Ncoa5, Ndrg3, Ndst2, Nectin1, Nell1, Nfia, Nfib, Nfkbiz,
Ngrn, Nhsl3, Nisch, Nkx2-2, Noazfp, Nono, Npas3, Nudt13, Nuf2, Nxt2, Opn5, Otc, Pah, Pak3, Paqr3, Paqr9, Pard3b, Patj, Patl1, Patl2, Pcca, Pdpn, Pgghg, Phex, Phf21a,
Phtf1, Phtf2, Pm20d1, Pou2f1, Pp2d1, Pprc1, Prg4, Prickle2, Prpf39, Prpf4, Prrg2, Psd3, Ptp4a2, Qrich1, Rab21, Rab30, Radil, Rap2c, Rasl10a, Rbbp6, Rbms2, Resf1, Ret, Rfx6, Rgs7bp,
Rgs9, Rhcg, Rint1, Rnf139, Rnf43, Rp1, Rpa3, Rpgrip1l, Rps6ka1, Rtl1, Rtl3, Rxrg, Rybp, Samd8, Saxo6, Scn4a, Sema3a, Sema4c, Septin3, Serinc3, Serpina7, Sfswap, Sh3rf3, Sinhcaf, Slc12a4,
Slc39a5, Slc7a3, Smarca4, Snrk, Son, Sorcs1, Sp100, Srsf1, Srsf3, St8sia2, Stc2, Stt3b, Supt20, Svbp, Syde1, Syne1, Sytl4, Tada2a, Taf7, Tanc2, Tango2, Tbata, Tbk1, Tbx6, Tcf7l2,
Tet3, Tex26, Tfam, Tfap4, Tgfb2, Thsd4, Timm44, Tm9sf3, Tmem161b, Tmem185b, Tmem9, Tnpo1, Tnrc18, Trappc11, Trpc4ap, Tsc22d2, Tsks, Ubap2l, Usp32, Usp54, Usp9x, Vcan, Vps35, Wdr72, Wfdc21,
Wfdc5, Wtap, Xdh, Xiap, Yes1, Zbtb5, Zcchc14, Zeb1, Zeb2, Zfhx2, Zfhx3, Zfp148, Zfp449, Zfp462, Zfp710, Zic3, Zzef1

Regulator: mmu-miR-136-5p
